Set: MP_INCREASED_PROLINE_LEVEL
Species: Mus musculus
Database: MSigDB 2026.2.Mm, Mammalian Phenotype Ontology
Description: higher than normal concentration of proline and its metabolic derivatives, derived from the amino acid L-glutamate
Exact source: MP:0020237

Members (5):
Aldh7a1, Prodh, Whamm, Maf1, Aldh4a1
